Organism: Homo sapiens
Source: DisGeNET, all sources
Class: Disease or Syndrome

Score below 0.1, mostly text-mined (30):
CXCL8, MDM2, SRCIN1, AREG, CAV1, CCKBR, CCR6, CCR7, CTSK, CTSZ, HBEGF, F2R, GAST, GML, IL15, CXCL10, IRF5, MT-CO1, MUC1, MUC5AC, MUC6, PTGS1, CCL20, TLR4, TNF,
TNFRSF1A, TP53, IL17C, SMOX, TLR10

Disease: Helicobacter-associated gastritis
UMLS: C0343378
